# PMC10551897__F8

Organism: Homo sapiens
Source: Harmonizome dataset PFOCR Pathway Figure Associations 2024
Set type: pathway
Association: protein-pathway associations extracted from figures in published literature
Measurement: association by literature curation

SX Components-Targets-Pathways Network (Green hexagon node shows SX, pink diamond nodes show the components, blue rectangle nodes show target genes, orange ellipse-shape nodes show pathways and edges show the interaction between two nodes) (Pathway Figure Optical Character Recognition, )

Genes (31):
FLT3 CASP3 PRKCA CDK2 MTOR CDC25B TP53 EGFR FGF2 PTPN6 ERBB2 PTGER4 HSP90AA1 CASP8 CSF1R EP300 SRC AKT1 PLK1 PRKCE KIT JAK2 FGF1 PTK2 KDR
AR MDM2 CDK1 FLT1 PTGS2 AURKA

Study: PMC10551897
Link: https://pfocr.wikipathways.org/figures/PMC10551897__F8.html
